Organism: Homo sapiens
Source: Enrichr library Rare Diseases AutoRIF ARCHS4 Predictions
Set type: genes associated with a disease
Resource: https://amp.pharm.mssm.edu/geneshot/

Genes (200):
AARS1, ABL1, ACIN1, ACTN4, ADIPOR2, AKT1, AKT1S1, ALDH4A1, ANAPC2, ANKRD52, AP2B1, AP2M1, AP3D1, ARF3, ARHGAP35, ARHGEF11, ATG9A, ATN1, ATP2A2, ATRN, ATXN2L, ATXN7L3, BAG6, BCL2L2, BLTP2,
BSG, CAMTA2, CAPNS1, CARM1, CCAR2, CDC37, CDC42BPB, CDK16, CENPB, CERS2, CHERP, CLPTM1, CLSTN3, CLTC, CLUH, CMTR1, COPG1, CTNNA1, DCTN1, DDB1, DHX38, DLST, DNAJC5, DVL1, DVL3,
DYNC1H1, EIF3B, EIF3C, EIF4G1, EIF4H, ERF, EXOC7, FAM168B, FBXL19, FLII, FURIN, GAA, GALNT2, GANAB, GBF1, GCN1, GIT1, GLUD1, GNB1, GNB2, GNL1, GPR107, GRINA, GTF3C1, HDLBP,
HIRA, HK1, HMGXB3, HNRNPUL1, HUWE1, IGF2R, ILRUN, INCENP, INF2, INTS1, ISY1-RAB43, KDM5C, KHSRP, KIF1C, KLC2, LONP1, LRP5, LRRC59, LSS, MAFG, MAP4, MFN2, MINK1, MOGS, MPRIP,
MTSS2, MYBBP1A, NACC1, NACC2, NDST1, NELFB, NEURL4, NFE2L1, NOMO1, NOMO2, NOP9, NPLOC4, NUCB1, OGDH, OGFR, P4HB, PACSIN2, PC, PCYT2, PES1, PHRF1, PI4KA, PIP5K1C, PKM, PLEKHM2,
PNPLA6, POLR2A, POM121, POR, PPP1R9B, PPP3R1, PPP5C, PPP6R2, PRKACA, PRKCSH, PRPF19, PRPF8, PRRC2A, PSMD3, PTPA, PTPN11, PTPN23, RAB35, RAD23B, RANGAP1, REXO1, RNF40, RPTOR, RRBP1, RUSF1,
SBF1, SCAF1, SCYL1, SDF4, SEC16A, SEC24C, SEC61A1, SENP3, SGTA, SH3BP5L, SKIC2, SLC12A4, SLC27A4, SLC39A7, SLC4A2, SMG5, SORT1, SPTAN1, SPTBN1, SREBF2, STRN4, SUPT5H, SUPT6H, SURF4, TAOK2,
TBC1D9B, TFE3, TM9SF4, TMEM63B, TNPO2, TOLLIP, TOM1L2, TPD52L2, TRPC4AP, U2AF2, UBA1, UBQLN1, UBR4, UPF1, USP19, USP5, VARS1, VCP, WBP2, XAB2, YWHAG, ZC3H7B, ZDHHC5, ZER1, ZNF865

Set: Hereditary sensory and autonomic neuropathy type 2
